RBM7
Homo sapiens, miEAA, miRTarBase mature

microRNAs (17):
hsa-miR-149-5p, hsa-miR-190a-3p, hsa-miR-3144-3p, hsa-miR-3908, hsa-miR-410-3p, hsa-miR-4307, hsa-miR-4503, hsa-miR-4670-3p, hsa-miR-4714-3p, hsa-miR-4764-5p, hsa-miR-490-3p, hsa-miR-5009-3p, hsa-miR-526b-5p, hsa-miR-578, hsa-miR-619-3p, hsa-miR-6792-5p, hsa-miR-875-5p
